Organism: Homo sapiens
Source: Enrichr library ARCHS4 IDG Coexp
Set type: genes whose expression correlates most with the named gene across public RNA-seq samples
Resource: http://amp.pharm.mssm.edu/archs4

Genes (299):
AAK1, ABCA5, ABLIM3, AC003989.3, AC013470.8, AC090958.5, ADCYAP1, ADCYAP1R1, AHCTF1, AHCYL1, AJAP1, AKAP11, AKAP6, AKR1B1P1, AL137860.1, ANK2, ANKFY1, ANO3, APC, AQP4, ARAP2, ARHGAP32, ARHGEF12, ARMC10, ARMCX1,
ARPP19, ASH1L, ASXL2, ATG16L1, ATP9A, ATRNL1, BAHD1, BBS2, BCAN, BLOC1S6, BLTP1, BMS1P10, BOD1L1, BRAF, C3orf18, C4orf50, CADM2, CCDC122, CDC42BPA, CDK12, CDR1, CDS2, CEP350, CHI3L2, CHRNA1,
CIT, CLASP1, CLU, CNTF, CNTN1, COL28A1, CPE, CSPG4P5, CTB-16J4.1, CTD-2033A16.2, CTD-2135J3.4, CTD-2331H12.8, CTNND2, CTXND1, CYP2J2, DAAM2, DDX55P1, DENND4A, DGCR2, DGKB, DHX9, DIP2B, DMRT2, DNAI4, DNHD1,
DOP1A, DST, DTNA, DVL3, ECM2, EDNRB, EFEMP2, ELP4, ENAH, EPB41L2, EPC2, EPN1, ETNPPL, EXOG, FABP7, FAM168A, FAM171A1, FAM241A, FAM9C, FAT3, FGD6, FREY1, FRMPD4, FRRS1L, FSCN2,
FTH1P24, G6PC2, GABBR1, GABRA4, GABRG1, GFAP, GLIS3, GPBP1, GPR17, GRAMD2B, GRIN2A, GUCY2EP, HECTD4, HEPN1, HIPK2, HIVEP2, HMX3, HSPD1P8, HTR1DP1, HTR5BP, HTT, HYDIN2, HYKK, IBTK, IDS,
IGSF11, INPP4B, ITGB8, JMY, KARS1P1, KAT6A, KB-1562D12.2, KCNA2, KCNB1, KCNH1, KCNJ10, KCNMA1, KCNN3, KIAA1328, KRT18P31, LARP1B, LMBRD2, LMTK2, LONRF2, LRP1B, LRRIQ3, MACF1, MAN1A2, MAP1A, MCOLN3,
METTL21C, MIR9-1HG, MIS12, MIX23P3, MMD2, MRPL3P1, MRTFB, MYCBP2, MYO5A, NALCN, NCAN, NCOA1, NDRG2, NEK11, NHS, NKIRAS1, NR2C2, NRG3, NTF3, NUP153, OFD1P17, OR1J1, OR52D1, OR6E1P, PCDH9,
PCDHGC3, PCDHGC5, PCLO, PDE6H, PDZD2, PEG3, PIF1, PIK3R1, PLCB1, PLEKHG7, PLPPR1, PMP2, POM121, PPFIA1, PPRC1, PRKCE, PRRG1, PSD3, PSME4, PUM2, PURA, QKI, RAB3GAP1, RAB40AL, RALGAPA1,
RALGAPB, RANBP3L, RAPGEF5, RASSF4, RBMY2FP, REV3L, RGPD6, RP11-195B21.3, RP11-305B6.1, RP11-335E14.1, RP11-397E7.4, RP11-420K10.1, RP11-428G5.7, RP11-445J14.1, RP11-58A17.2, RP11-601H16.1, RP11-707M1.1, RP11-723O4.3, RP11-744K17.8, RP3-415N12.1, RP4-673D20.6, RP5-1142J19.2, RPL39P26, RPL7L1P9, RPS26P21,
RPS7P7, SCD5, SCG3, SCN1A, SCN8A, SCRG1, SDHCP3, SECISBP2L, SEPTIN7P6, SETSIP, SIK3, SIPA1L1, SLC1A2, SLC1A3, SLC24A2, SLC2A3P1, SLC4A4, SLCO1A2, SLX9, SLX9P1, SMC6, SORT1, SOX8, SPARCL1, SPATA1,
SPEN, SPTAN1, SPTBN1, SRPK3, ST8SIA3, STXBP5, STXBP5L, SYNE1, SYNJ1, SYT16, TANC2, TAS2R18P, TASL, TATDN2P1, TCERG1, TJP1, TM4SF18, TMEM117, TMOD2, TNFRSF13B, TNR, TOP3A, TRAPPC10, TRIM55, TSPYL5,
UAP1L1, UBE2CP2, UBR4, UNC80, USP34, USP6NL, VDAC1P13, VPS13D, WDFY3, WDR49, WNK1, XXBAC-BCX105G6.12, YLPM1, YTHDC2, ZBTB37, ZHX3, ZKSCAN8, ZNF33B, ZNF365, ZNF483, ZNF669, ZNF804B, ZNF808, ZNF962P

Gene set: GPR75 IDG GPCR ARCHS4 coexpression
